# lysine-tRNA ligase activity

Organism: Candida tropicalis MYA-3404
Source: Gene Ontology annotations
Aspect: molecular function
Evidence codes: IEA electronic annotation

Catalysis of the reaction: ATP + L-lysine + tRNA(Lys) = AMP + diphosphate + L-lysyl-tRNA(Lys).

Genes annotated directly (2):
- MSK1 (lysine--tRNA ligase): enables, IEA
- KRS1 (lysine--tRNA ligase): enables, IEA

Identifier: GO:0004824
Synonyms: lysyl-tRNA synthetase activity
Parent terms: is a aminoacyl-tRNA ligase activity
